Organism: Homo sapiens
Source: miEAA, NPInter mature

microRNAs (194):
hsa-miR-199a-3p, hsa-miR-34c-3p, hsa-miR-520b-3p, hsa-miR-130a-3p, hsa-miR-3148, hsa-miR-3142, hsa-miR-146a-3p, hsa-miR-2117, hsa-miR-590-3p, hsa-miR-655-3p, hsa-miR-630, hsa-miR-454-3p, hsa-miR-192-3p, hsa-miR-17-3p, hsa-miR-301a-3p, hsa-miR-20b-3p, hsa-miR-1284, hsa-miR-16-1-3p, hsa-miR-548l, hsa-miR-301b-3p, hsa-miR-423-3p, hsa-miR-3666, hsa-miR-429, hsa-miR-506-3p, hsa-miR-381-3p,
hsa-miR-548d-3p, hsa-miR-513b-5p, hsa-miR-7-1-3p, hsa-miR-548c-3p, hsa-miR-124-3p, hsa-miR-15a-3p, hsa-miR-376c-3p, hsa-miR-106a-3p, hsa-miR-548o-3p, hsa-miR-372-3p, hsa-miR-141-3p, hsa-miR-1279, hsa-miR-449b-3p, hsa-miR-300, hsa-miR-877-3p, hsa-miR-495-3p, hsa-miR-513a-3p, hsa-miR-543, hsa-miR-944, hsa-miR-3121-3p, hsa-miR-517-5p, hsa-miR-362-3p, hsa-miR-518e-3p, hsa-miR-302d-3p, hsa-miR-518f-3p,
hsa-miR-605-5p, hsa-miR-523-3p, hsa-miR-520d-3p, hsa-miR-607, hsa-miR-2115-3p, hsa-miR-4260, hsa-miR-302a-3p, hsa-miR-499a-3p, hsa-miR-526a-5p, hsa-miR-424-3p, hsa-miR-579-3p, hsa-miR-548p, hsa-miR-498-5p, hsa-miR-493-3p, hsa-miR-23a-3p, hsa-miR-377-3p, hsa-miR-92b-3p, hsa-miR-507, hsa-miR-513c-5p, hsa-miR-708-3p, hsa-miR-500b-5p, hsa-miR-129-2-3p, hsa-miR-4277, hsa-miR-526b-3p, hsa-miR-23b-3p,
hsa-miR-3074-3p, hsa-miR-4295, hsa-miR-200b-3p, hsa-miR-589-3p, hsa-miR-448, hsa-miR-940, hsa-miR-765, hsa-miR-33a-3p, hsa-miR-371a-3p, hsa-miR-103a-2-5p, hsa-miR-449c-3p, hsa-miR-329-3p, hsa-miR-488-3p, hsa-miR-142-3p, hsa-miR-519c-3p, hsa-miR-518d-3p, hsa-miR-107, hsa-miR-4291, hsa-miR-26b-3p, hsa-miR-1282, hsa-miR-455-3p, hsa-miR-3065-3p, hsa-miR-466, hsa-miR-144-3p, hsa-miR-515-3p,
hsa-miR-520a-3p, hsa-miR-92a-1-5p, hsa-miR-1179, hsa-miR-1283, hsa-miR-887-3p, hsa-miR-9-3p, hsa-miR-532-3p, hsa-miR-130b-3p, hsa-miR-338-3p, hsa-miR-195-3p, hsa-miR-200c-3p, hsa-miR-146b-3p, hsa-miR-616-3p, hsa-miR-32-3p, hsa-miR-26a-1-3p, hsa-miR-302b-3p, hsa-miR-34b-3p, hsa-miR-519b-3p, hsa-miR-93-3p, hsa-miR-16-2-3p, hsa-miR-4255, hsa-miR-586, hsa-miR-7-2-3p, hsa-miR-582-3p, hsa-miR-302e,
hsa-miR-1909-3p, hsa-miR-432-3p, hsa-miR-100-3p, hsa-miR-519e-3p, hsa-miR-802, hsa-miR-769-3p, hsa-miR-4302, hsa-miR-3189-3p, hsa-miR-15b-3p, hsa-miR-520c-3p, hsa-miR-548x-3p, hsa-miR-96-3p, hsa-miR-600, hsa-miR-191-3p, hsa-miR-4310, hsa-miR-449a, hsa-miR-369-3p, hsa-miR-3145-3p, hsa-miR-450b-3p, hsa-miR-890, hsa-miR-302c-3p, hsa-miR-186-3p, hsa-miR-587, hsa-miR-888-3p, hsa-miR-3133,
hsa-miR-20a-3p, hsa-miR-2278, hsa-miR-660-5p, hsa-miR-524-3p, hsa-miR-514b-3p, hsa-miR-3163, hsa-miR-539-5p, hsa-miR-664a-3p, hsa-miR-519a-3p, hsa-miR-26a-2-3p, hsa-miR-522-3p, hsa-miR-561-3p, hsa-miR-340-3p, hsa-miR-373-3p, hsa-miR-520e-3p, hsa-miR-1197, hsa-miR-603, hsa-miR-106b-3p, hsa-miR-216b-5p, hsa-miR-501-3p, hsa-miR-4282, hsa-miR-433-3p, hsa-miR-33b-3p, hsa-miR-6838-5p, hsa-miR-3143,
hsa-miR-224-3p, hsa-miR-367-3p, hsa-miR-510-5p, hsa-miR-656-3p, hsa-miR-4274, hsa-miR-25-3p, hsa-miR-34a-3p, hsa-miR-2054, hsa-miR-199b-3p, hsa-miR-519d-3p, hsa-miR-183-3p, hsa-miR-497-3p, hsa-miR-363-3p, hsa-miR-374a-3p, hsa-miR-557, hsa-miR-548n, hsa-miR-942-5p, hsa-miR-550a-5p, hsa-miR-1827

microRNA set: DLL1
